# Decreased Sperm Progressive Motility MP:0020451

Organism: Mus musculus
Source: Enrichr library MGI Mammalian Phenotype Level 4 2024
Set type: genes associated with a phenotype
Resource: http://www.informatics.jax.org/

Genes (55):
Acrbp, Actl7b, Ano5, C6ORF118, Ccdc136, Ccdc28a, Ccnyl1, Cct6b, Cdc14a, Cep78, Ces5a, Cfap206, Cfap43, Cmtm4, Cst8, Dcaf8, Dnah1, Dnhd1, Enkur, Golga2, Hadh, Hipk4, Iqub, Katnb1, Kcng4,
Kcnu1, Kif9, Kmt2e, Kpna2, Kpna4, Lancl1, Lrrc23, Ncoa5, Ndufa13, Or4m1, Orai1, Pfn4, Pgk2, Pla2g3, Prss21, Prss50, Ros1, Slirp, Sypl1, Tdrp, Trim36, Tsks, Tsnaxip1, Ttc21a, Ttc29,
Ttc6, Ttll9, Tulp2, Wdr62, Xpo4
